Organism: Mus musculus
Source: Gene Ontology annotations
Aspect: molecular function
Evidence codes: IDA direct assay; IEA electronic annotation; IMP mutant phenotype; ISO sequence orthology; ISS sequence or structural similarity

Genes annotated directly (12):
- E2f7 (E2F transcription factor 7): enables, IDA PMID:22180533; IMP PMID:22516201; IMP PMID:23064266; IEA; 1 more
- Nr6a1 (nuclear receptor subfamily 6, group A, member 1): enables, IDA (has input Nr5a2; part of positive regulation of mesenchymal stem cell differentiation) PMID:11702949; IDA (has input Pou5f1) PMID:27984042; IEA; ISO
- Zbtb7b (zinc finger and BTB domain containing 7B): enables, IMP PMID:22730529
- Gfi1: enables, IDA (directly positively regulates transcription corepressor activity) PMID:17707228
- Hes1 (hes family bHLH transcription factor 1): enables, IDA (has input Hes1) PMID:17681138
- Zfp418 (zinc finger protein 418): enables, ISS
- Sox6 (SRY (sex determining region Y)-box 6): enables, IDA PMID:26525805
- Tcf7 (transcription factor 7, T cell specific): enables, IMP PMID:17218525
- Msx2 (msh homeobox 2): enables, IDA PMID:15175325
- Hsf5 (heat shock transcription factor family member 5): enables, IMP PMID:38684656
- E2f8 (E2F transcription factor 8): enables, IMP PMID:22516201; IMP PMID:23064264; IMP PMID:23064266; IEA
- Sox13 (SRY (sex determining region Y)-box 13): enables, IDA PMID:26525805

Genes annotated directly: enables, IEA; ISO (5):
Smad3, Spi1, Rara, Twist1, Hif1a

Further genes annotated to more specific terms (292):
Insm2, Foxa2, Srebf2, Gsc, Zfp13, Foxp1, Zfp708, Hic1, Foxg1, Osr2, Zbtb7a, Nfatc2, Pitx2, Esrra, Cdx2, Zc3h8, Ski, Hbp1, Hesx1, Prdm1, Hey1, Max, Tfap2c, Ctcf, Zbtb35,
Isx, Smad5, Nr1d1, Fezf1, Patz1, Sp5, Hoxd9, Pax6, Rela, Lrrfip1, Hdgf, Pax4, Gzf1, Nfe2l1, Zbtb45, Foxr1, Zeb1, Zfp148, Tfap2a, Vsx2, Sp2, Ascl2, Zfp263, Zfp523, Klf12,
Ppard, Hhex, Irx6, Hsf1, Mxd3, Zfp800, Zbed6, Zbtb10, Mxi1, Bcl6b, Prdm2, Kcnip3, Tbx3, Nr2f1, Jun, Nkx6-1, Zfp978, Foxp2, Myt1l, Sox30, Ascl3, Ppara, Eno1, Hoxb13, Scrt1,
Ovol1, Zfp3, Zfp738, E4f1, Zfp688, 5730507C01Rik, Satb1, Nfil3, Bhlhe40, Prdm14, Zfp558, Samd7, Mnt, Msc, Zeb2, Foxk2, Tcfl5, Zbtb49, Tcf21, Nr2c1, Zbtb16, Zfp202, Lef1, Klf17, Klf8,
Zfp658, Stat6, Zfp273, Neurog3, Yy1, Tcf3, Zbtb32, Ferd3l, Mlxipl, Mafk, Arx, Prdm5, Tgif2, Ovol2, Satb2, Tgif1, Zbtb34, Nfx1, Samd11, Zfhx3, Zfp993, Mxd1, Foxo3, Cc2d1a, Tbx15,
Bcl6, Nkx3-2, Foxo1, Nr2e1, Zfp382, Msx1, Zc3h6, Zfp281, Insm1, Zfp90, Pou4f1, Nkx6-2, Pparg, Prox1, Zfp729a, Jdp2, Batf3, Nkx6-3, Ylpm1, Zbtb1, Prop1, Irx2, Nfe2l3, Irx3, Zc3h4,
Trp53, Esx1, Zfp668, Atf7, Hand1, Zbtb12, Glis1, Nanog, Klf16, Vax2, Foxd3, Nr2f6, Etv6, Tbx21, Zfp1006, Zgpat, Crem, Irx1, Prrx1, Hmx1, Rest, Zbtb20, Nr2f2, Hes5, Hes2,
Zbtb24, Zfp219, Myc, Myef2, Foxs1, Zfp112, Mlx, Tbx18, Thap1, Bach2, Nr1d2, Cc2d1b, Tbx6, Creb3l1, Zfp354c, Prdm12, Helt, Cux2, Zfp217, Hoxb8, Zfp9, Zbtb5, Zbtb25, Zbtb8a, Mzf1,
Hes3, Irf8, Mypop, Pou5f1, Gli3, Gtf2ird1, Fezf2, Nfkb1, Prdm16, Mkx, Tfcp2l1, Sp3, Dlx4, Hinfp, Foxq1, Tbx2, Deaf1, Purb, Ikzf5, Atf3, Thap11, Zfp57, Ascl4, Bhlhe41, Gata3,
Hoxa2, Bach1, Aebp1, Zfp239, Foxp3, Otp, Snai3, Trps1, Mynn, Dach1, Nfatc1, Nfatc3, Zfp652, Zbtb4, Zbtb14, Eomes, Mxd4, Zfp746, Tcf7l2, Shox2, Ascl1, Glis2, Zbtb33, Mnx1, Pou3f1,
Skil, Nfatc4, E2f6, Nr3c1, Zfp512b, Hes6, Hey2, Gm21411, Zfp92, Vax1, Zfp536, Hes7, Hdac5, Gm17067, Zkscan3, Klf3, Rorc, Zfp750, Heyl, Zbtb21, Snai2, Ascl5, Nacc2, Pou6f1, Zbtb2,
Zbtb46, En1, Cebpb, Foxk1, Zbtb6, Ets2, Glis3, Pura, Elk3, Dmbx1, Foxp4, Tfec, Pou4f2, Bcl11a, Snai1, Zfp692, Etv3

GO term: DNA-binding transcription repressor activity
A DNA-binding transcription factor activity that represses or decreases the transcription of specific gene sets.
Identifier: GO:0001217
Parent terms: is a DNA-binding transcription factor activity
Child terms with annotated genes: DNA-binding transcription repressor activity, RNA polymerase II-specific (301)
